PATULIN
Homo sapiens, Probes & Drugs

Targets (7):
- ALDH1A1 (aldehyde dehydrogenase 1 family member A1): biochemical pActivity 4.45
- KRAS (KRas proto-oncogene, GTPase): biochemical pActivity 5.42
- MAPK1 (mitogen-activated protein kinase 1): biochemical pActivity 4.45
- MAPT (microtubule associated protein tau): biochemical pActivity 5.68
- REP: biochemical pActivity 5.82
- RORC (RAR related orphan receptor C): biochemical pActivity 6.0
- TP53 (tumor protein p53): biochemical pActivity 5.0
